# primary methylamine oxidase activity

Organism: Candida tropicalis MYA-3404
Source: Gene Ontology annotations
Aspect: molecular function
Evidence codes: IEA electronic annotation

Catalysis of the reaction: a primary methyl amine + H2O + O2 = an aldehyde + H2O2 + NH4+.

Genes annotated directly (2):
- AMO2 (Amo2p): enables, IEA
- AMO1 (Amo1p): enables, IEA

Further genes annotated to more specific terms (2):
DAO1, IFG3

Identifier: GO:0008131
Synonyms: primary-amine:oxygen oxidoreductase (deaminating) activity
Parent terms: is a monoamine oxidase activity
Child terms with annotated genes: D-amino-acid oxidase activity (2)
